immunodeficiency 60
Homo sapiens, Alliance of Genome Resources disease annotations

A combined T cell and B cell immunodeficiency characterized by variably decreased immunoglobulin production, decreased T-regulatory cells, overall impaired lymphocyte maturation, inflammatory bowel disease and recurrent sinopulmonary infections that has material basis in heterozygous mutation in the BACH2 gene on chromosome 6q15.

Identifier: DOID:0111954
Synonyms: BRIDA; IMD60; immunodeficiency 60 and autoimmunity; immunodeficiency and autoimmunity, BACH2-related
Parent terms: is a autosomal dominant disease; is a combined T cell and B cell immunodeficiency
Evidence codes: IAGP association of genotype and phenotype

Associated genes (1):
- BACH2 (BACH transcriptional regulator 2): implicated, IAGP
